Organism: Saccharomyces cerevisiae
Source: YeastEnrichr library GO Cellular Component 2018
Set type: genes annotated to a Gene Ontology cellular component

Genes (151):
ACT1 ARP4 ARP5 ARP6 ARP8 ASH1 ASP1 ASP3-1 ASP3-2 ASP3-3 ASP3-4 BCY1 BDF1 BRE1 CHD1 CHK1 CHL1 CMR1 CPR1 CPR3 CRF1 CTI6 CTK1 DEP1 DNL4
DOT6 ECM5 ECO1 ESA1 FHL1 GCN4 GON7 GRC3 GTR2 HAT1 HCM1 HDA1 HDA2 HDA3 HHF1 HHF2 HHO1 HHT1 HHT2 HIR1 HIR2 HMO1 HOS2 HOS4 HST1
HTA1 HTA2 HTB1 HTB2 HTZ1 IES1 IES2 IES3 IES4 IES5 IES6 IFH1 INO80 ISW1 IXR1 KAE1 LIF1 MBP1 MCM1 MGA1 MIG3 MMS4 NFI1 NHP10 NRG1
NRG2 PCC1 PHO23 PLM2 POB3 POG1 RAD18 RAD24 RAD5 RAD50 RAD6 REV1 REV3 REV7 RGM1 RIO1 ROX1 RPD3 RRD1 RTT103 RVB1 RVB2 RXT2 RXT3 SAE3
SAP30 SAS2 SAS3 SAS4 SAS5 SCC2 SCC4 SDS3 SET3 SET5 SGV1 SIF2 SIN3 SIR2 SIR3 SIZ1 SLD3 SNT1 SNT2 SPT16 SPT7 SRM1 STB1 STB2 STB6
SWC3 SWC4 SWC5 SWC7 SWI4 SWI6 SWR1 TAF14 TOD6 TOF1 TOS4 TOS8 TPK1 TPK2 TYE7 UME1 UME6 VPS71 VPS72 XBP1 YAF9 YAP5 YAP7 YHP1 YKU70
YOX1

Gene set: nuclear chromatin (GO:0000790)
